# decreased adrenaline level

Organism: Mus musculus
Source: Mouse Genome Informatics, Mammalian Phenotype annotations of single-gene genotypes

less than the normal amount of adrenaline, a catecholamine hormone that stimulates the adrenergic receptors and that causes systemic vasoconstriction and gastrointestinal relaxation, stimulates the heart, and dilates bronchi and cerebral vessels

Genes whose perturbation gives this phenotype (6):
- Pnmt (phenylethanolamine-N-methyltransferase): Pnmt<tm1(cre)Sne>/Pnmt<tm1(cre)Sne> PMID:15517585
- Cyp11a1 (cytochrome P450, family 11, subfamily a, polypeptide 1): Cyp11a1<tm1.1Bcc>/Cyp11a1<tm1.1Bcc> PMID:22962254
- Nr3c1 (nuclear receptor subfamily 3, group C, member 1): Nr3c1<tm1Gsc>/Nr3c1<tm1Gsc> PMID:7628695
- Chgb (chromogranin B): Chgb<tm1Ribo>/Chgb<tm1Ribo> PMID:20089903
- Chga (chromogranin A): Chga<tm1Skmt>/Chga<tm1Skmt> PMID:16007257; Chga<tm1Skmt>/Chga<+> PMID:16007257
- Adcyap1 (adenylate cyclase activating polypeptide 1): Adcyap1<tm1Eid>/Adcyap1<tm1Eid> PMID:11756684

Further genes annotated to more specific terms (9):
- Egln3 (egl-9 family hypoxia-inducible factor 3)
- Crh (corticotropin releasing hormone)
- Rims2 (regulating synaptic membrane exocytosis 2)
- Pomc (pro-opiomelanocortin-alpha)
- Npas2 (neuronal PAS domain protein 2)
- Bmal1 (basic helix-loop-helix ARNT like 1)
- Mc2r (melanocortin 2 receptor)
- C2cd5 (C2 calcium-dependent domain containing 5)
- Arrdc3 (arrestin domain containing 3)

Identifier: MP:0030762
Synonyms: decreased epinephrine level; reduced epinephrine level
Parent terms: is a abnormal adrenaline level; is a decreased hormone level
Child terms with annotated genes: decreased circulating adrenaline level (10)
